Organism: Mus musculus
Source: miEAA, miRPathDB GO Biological process mature

microRNAs (8):
- mmu-miR-1194
- mmu-miR-1964-5p
- mmu-miR-3473b
- mmu-miR-369-3p
- mmu-miR-374b-5p
- mmu-miR-574-5p
- mmu-miR-713
- mmu-miR-762

microRNA set: notochord formation
